# developmental and epileptic encephalopathy 54

Organism: Drosophila melanogaster
Source: Alliance of Genome Resources disease annotations
Evidence codes: IEA electronic annotation

A developmental and epileptic encephalopathy characterized by delayed psychomotor development, early-onset refractory seizures, and severe intellectual disability that has material basis in heterozygous mutation in the HNRNPU gene on chromosome 1q44.

Associated genes (1):
- CG30122 (uncharacterized protein): implicated via orthology, IEA based on HNRNPU (Hsa), Hnrnpu (Mmu)

Identifier: DOID:0080418
Synonyms: DEE54; early infantile epileptic encephalopathy 54; EIEE54
Parent terms: is a early infantile epileptic encephalopathy; is a autosomal dominant disease; is a developmental and epileptic encephalopathy
